Organism: Homo sapiens
Source: Harmonizome dataset Reactome Pathways 2024
Set type: pathway
Association: protein-pathway associations from curated pathways
Measurement: association by literature curation

Genes (11):
DSG2, PKP1, CTNNB1, TJP2, DSG3, CDH1, TJP1, DSG1, CASP3, DSP, OCLN

Gene set: Apoptotic cleavage of cell adhesion proteins
Link: https://reactome.org/PathwayBrowser/#/R-HSA-351906
